Organism: Bos taurus
Source: Gene Ontology annotations
Aspect: molecular function
Evidence codes: IEA electronic annotation

Genes annotated directly (1):
- SLC43A1 (solute carrier family 43 member 1): enables, IEA

GO term: L-valine transmembrane transporter activity
Enables the transfer of L-valine from one side of a membrane to the other. L-valine is 2-amino-3-methylbutanoic acid.
Identifier: GO:0005304
Parent terms: is a neutral L-amino acid transmembrane transporter activity; is a L-amino acid transmembrane transporter activity; is a branched-chain amino acid transmembrane transporter activity
